telencephalon development
Danio rerio, ZFIN single-gene phenotypes, by affected structure or process

The process whose specific outcome is the progression of the telencephalon over time, from its formation to the mature structure. The telencephalon is the paired anteriolateral division of the prosencephalon plus the lamina terminalis from which the olfactory lobes, cerebral cortex, and subcortical nuclei are derived.

Identifier: GO:0021537
Synonyms: cerebrum development
Parent terms: is a animal gross anatomical part developmental process; part of forebrain development
Child terms with annotated genes: pallium development (2); subpallium development (1); anterior commissure morphogenesis (4); olfactory lobe development (2)
Aspect: biological process

Genes whose perturbation gives this phenotype (6):
- arxa (aristaless related homeobox a): (disrupted) zf1039Tg + MO3-arxa + MO4-arxa ZDB-PUB-150905-4
- ccn2a (cellular communication network factor 2a): (disrupted) WT + MO2-ccn2a ZDB-PUB-060906-26; (disrupted) WT + MO1-ccn2a ZDB-PUB-060906-26
- dmrta2 (DMRT like family A2): (disrupted) dmrta2<ha2/ha2> ZDB-PUB-111111-14; (disrupted) dmrta2<ha2/+> ZDB-PUB-111111-14
- fezf2 (FEZ family zinc finger 2): (decreased process quality) fezf2<m808/m808> ZDB-PUB-141018-8
- foxg1a (forkhead box G1a): (decreased process quality) foxg1a<sud24/sud24> ZDB-PUB-240222-6
- tp73 (tumor protein p73): (disrupted) WT + MO1-tp73 ZDB-PUB-050105-1

Further genes annotated to more specific terms (7):
- anos1a (anosmin 1a)
- emx3 (empty spiracles homeobox 3)
- robo2 (roundabout, axon guidance receptor, homolog 2 (Drosophila))
- ntn1a (netrin 1a)
- notch3 (notch receptor 3)
- ntn1b (netrin 1b)
- cnr1 (cannabinoid receptor 1)
